GO term: nitric oxide catabolic process
Species: Saccharomyces cerevisiae S288C
Database: Gene Ontology annotations
Description: The chemical reactions and pathways resulting in the breakdown of nitric oxide, nitrogen monoxide (NO), a colorless gas only slightly soluble in water.
Identifier: GO:0046210
Synonyms: nitric oxide breakdown; nitric oxide catabolism; nitric oxide degradation
Parent terms: is a catabolic process; is a nitric oxide metabolic process
Aspect: biological process
Evidence codes: IBA biological aspect of ancestor

Genes annotated directly (2):
- YHB1 (flavohemoglobin): involved in, IBA
- YNL234W (uncharacterized protein): involved in, IBA
